# ropivacaine pharmacodynamics pathway

Organism: Homo sapiens
Source: Rat Genome Database Pathway Ontology annotations
Evidence codes: EXP inferred from experiment

The pathway of ropivacaine-target interaction and of the biochemical or physiological responses to drug. The drug exerts its effects by blocking the voltage-gated sodium channels. Genetic variations can cause differences in the response of the organism to the drug.

Genes annotated directly: EXP from SMPDB (30):
- ADRA1A (adrenoceptor alpha 1A)
- ATP1A1 (ATPase Na+/K+ transporting subunit alpha 1)
- ATP1A2 (ATPase Na+/K+ transporting subunit alpha 2)
- ATP1A3 (ATPase Na+/K+ transporting subunit alpha 3)
- ATP1A4 (ATPase Na+/K+ transporting subunit alpha 4)
- ATP1B1 (ATPase Na+/K+ transporting subunit beta 1)
- ATP1B2 (ATPase Na+/K+ transporting subunit beta 2)
- ATP1B3 (ATPase Na+/K+ transporting subunit beta 3)
- ATP1B4 (ATPase Na+/K+ transporting family member beta 4)
- CACNA1A (calcium voltage-gated channel subunit alpha1 A)
- CACNA2D2 (calcium voltage-gated channel auxiliary subunit alpha2delta 2)
- CACNB1 (calcium voltage-gated channel auxiliary subunit beta 1)
- CHRNA4 (cholinergic receptor nicotinic alpha 4 subunit)
- CHRNB2 (cholinergic receptor nicotinic beta 2 subunit)
- DRD1 (dopamine receptor D1)
- FXYD2 (FXYD domain containing ion transport regulator 2)
- GRIN1 (glutamate ionotropic receptor NMDA type subunit 1)
- GRIN2A (glutamate ionotropic receptor NMDA type subunit 2A)
- GRIN3A (glutamate ionotropic receptor NMDA type subunit 3A)
- HTR1A (5-hydroxytryptamine receptor 1A)
- KCND2 (potassium voltage-gated channel subfamily D member 2)
- KCNIP2 (potassium voltage-gated channel interacting protein 2)
- OPRM1 (opioid receptor mu 1)
- PCSK2 (proprotein convertase subtilisin/kexin type 2)
- POMC (proopiomelanocortin)
- SCN10A (sodium voltage-gated channel alpha subunit 10)
- SCN1B (sodium voltage-gated channel beta subunit 1)
- SLC6A2 (solute carrier family 6 member 2)
- SLC6A3 (solute carrier family 6 member 3)
- SLC6A4 (solute carrier family 6 member 4)

Identifier: PW:0002249
Parent terms: is a ropivacaine drug pathway
